Phenotype: somatic gonad precursor symmetrical sisters
Species: Caenorhabditis elegans
Database: WormBase phenotype annotations
Description: All somatic gonad precursor (SGP) daughters adopt a proximal fate resulting in an increase in the number of AC precursor cells at the expense of distal tip cells (DTC), which are thereby absent.
Identifier: WBPhenotype:0001968
Parent terms: is a somatic gonad development variant; is a cell division polarity variant

Genes whose perturbation gives this phenotype (10):
- mom-1 (Protein-serine O-palmitoleoyltransferase porcupine): (allele) WBPaper00005116
- sys-1 (Beta-catenin homolog sys-1): (allele) WBPaper00026603
- lit-1 (Serine/threonine kinase NLK): (allele) WBPaper00005116
- T23G4.128: (allele) WBPaper00035069
- pop-1 (Protein pop-1): (allele) WBPaper00005116; (RNAi) WBPaper00005116
- wrm-1 (Armadillo repeat-containing protein wrm-1): (RNAi) WBPaper00005116
- tlp-1 (Zinc finger protein tlp-1): (allele) WBPaper00035069
- cyd-1 (G1/S-specific cyclin-D): (allele) WBPaper00026839
- lin-17 (Frizzled-4): (allele) WBPaper00005116; (RNAi) WBPaper00005116
- W10C8.17 (ncRNA): (RNAi) WBPaper00005116
